Organism: Mus musculus
Source: Mouse Genome Informatics, Mammalian Phenotype annotations of single-gene genotypes

Genes whose perturbation gives this phenotype (52):
- Adad2 (adenosine deaminase domain containing 2): Adad2<em2Osb>/Adad2<em2Osb> PMID:36698249
- Adipor2 (adiponectin receptor 2): Adipor2<tm1Dgen>/Adipor2<tm1Dgen>
- Ahr (aryl-hydrocarbon receptor): Ahr<tm1.2Arte>/Ahr<tm1.2Arte> PMID:24174576
- Akt1 (Akt serine/threonine kinase 1): Akt1<tm1Nhy>/Akt1<tm1Nhy> PMID:11544177
- Bad (BCL2-associated agonist of cell death): Bad<tm1Sjk>/Bad<tm1Sjk> PMID:12876200
- Baz1a (bromodomain adjacent to zinc finger domain 1A): Baz1a<tm1.1Sky>/Baz1a<tm1.1Sky> PMID:24244200
- Bcl2l2 (BCL2-like 2): Bcl2l2<tm1Sco>/Bcl2l2<tm1Sco> PMID:9770502
- Boll (boule homolog, RNA binding protein): Boll<tm1Eyx>/Boll<tm1Eyx> PMID:20335278
- Bsg (basigin): Bsg<tm1Tmu>/Bsg<tm1Tmu> PMID:23727514
- Ccna1 (cyclin A1): Ccna1<tm1Djw>/Ccna1<tm1Djw> PMID:9843212; Ccna1<tm1Coll>/Ccna1<tm1Coll> PMID:15047941
- Ccne2 (cyclin E2): Ccne2<tm1Pisc>/Ccne2<tm1Pisc> PMID:12941272
- Cd59b (CD59b antigen): Cd59b<tm1Jha>/Cd59b<tm1Jha> PMID:12594949
- Cdkn2d (cyclin dependent kinase inhibitor 2D): Cdkn2d<tm1Maro>/Cdkn2d<tm1Maro> PMID:10594039
- Cks2 (CDC28 protein kinase regulatory subunit 2): Cks2<tm1Sir>/Cks2<tm1Sir> PMID:12714746
- Cnot7 (CCR4-NOT transcription complex, subunit 7): Cnot7<tm1Tno>/Cnot7<tm1Tno> PMID:15107851
- Creb3l4 (cAMP responsive element binding protein 3-like 4): Creb3l4<tm1Imad>/Creb3l4<tm1Imad> PMID:16107712
- Crem (cAMP responsive element modulator): Crem<tm1Saco>/Crem<tm1Saco> PMID:9851970
- Cul4a (cullin 4A): Cul4a<tm1.2Pra>/Cul4a<tm1.2Pra> PMID:21291880
- Cyp19a1 (cytochrome P450, family 19, subfamily a, polypeptide 1): Cyp19a1<tm1Esi>/Cyp19a1<tm1Esi> PMID:10393934
- Dazap1 (DAZ associated protein 1): Dazap1<tm1Pyen>/Dazap1<tm1Pyen> PMID:18669443
- Elmo1 (engulfment and cell motility 1): Elmo1<tm1.2Ravi>/Elmo1<tm1.2Ravi> PMID:20844538
- Far1 (fatty acyl CoA reductase 1): Far1<em1(IMPC)Wtsi>/Far1<em1(IMPC)Wtsi> PMID:37039784
- Fndc3a (fibronectin type III domain containing 3A): Fndc3a<sys>/Fndc3a<sys> PMID:2164218
- Gal3st1 (galactose-3-O-sulfotransferase 1): Gal3st1<tm1Kho>/Gal3st1<tm1Kho> PMID:11917099
- Gamt (guanidinoacetate methyltransferase): Gamt<tm1Isb>/Gamt<tm1Isb> PMID:15028668
- Gmcl1 (germ cell-less, spermatogenesis associated 1): Gmcl1<tm1Nkn>/Gmcl1<tm1Nkn> PMID:12556490; Gmcl1<Gt(OST6847)Lex>/Gmcl1<Gt(OST6847)Lex> PMID:12556490
- Hadh (hydroxyacyl-Coenzyme A dehydrogenase): Hadh<em1Jgao>/Hadh<em1Jgao> PMID:36398584
- Hip1 (huntingtin interacting protein 1): Hip1<tm1Tsr>/Hip1<tm1Tsr> PMID:14998932
- Hmgb2 (high mobility group box 2): Hmgb2<tm1Meb>/Hmgb2<tm1Meb> PMID:11262228
- Ing2 (inhibitor of growth family, member 2): Ing2<tm1.1Ccha>/Ing2<tm1.1Ccha> PMID:21124965
- Insl3 (insulin-like 3): Insl3<tm1Par>/Insl3<tm1Par> PMID:10391220
- Katnal2 (katanin p60 subunit A-like 2): Katnal2<m1Anu>/Katnal2<m1Anu> PMID:29136647; Katnal2<tm1a(EUCOMM)Wtsi>/Katnal2<tm1a(EUCOMM)Wtsi> PMID:29136647; Katnal2<m1Anu>/Katnal2<tm1a(EUCOMM)Wtsi> PMID:29136647
- Kpna6 (karyopherin subunit alpha 6): Kpna6<tm1Bdr>/Kpna6<tm1Bdr> PMID:34473250
- Mir202 (microRNA 202): Mir202<em1Hncs>/Mir202<em1Hncs> PMID:35712867
- Nr2c2 (nuclear receptor subfamily 2, group C, member 2): Nr2c2<tm1Chc>/Nr2c2<tm1Chc> PMID:17431400
- Oca2 (oculocutaneous albinism II): Oca2<p-6H>/Oca2<p-6H> PMID:9689098; Oca2<p-25H>/Oca2<p-25H> PMID:5565073
- Orai1 (ORAI calcium release-activated calcium modulator 1): Orai1<Gt(XL922)Byg>/Orai1<Gt(XL922)Byg> PMID:26969191
- Pafah1b2 (platelet-activating factor acetylhydrolase, isoform 1b, subunit 2): Pafah1b2<Gt(Betageo)1Cla>/Pafah1b2<Gt(Betageo)1Cla> PMID:12775763
- Psme4 (proteasome (prosome, macropain) activator subunit 4): Psme4<tm1Slek>/Psme4<tm1Slek> PMID:16581775
- Rfx2 (regulatory factor X, 2 (influences HLA class II expression)): Rfx2<Gt(IST10638H11)Tigm>/Rfx2<Gt(IST10638H11)Tigm> PMID:26248850; Rfx2<tm1.1Wrth>/Rfx2<tm1.1Wrth> PMID:26162102; Rfx2<tm1.2Wrth>/Rfx2<tm1.2Wrth> PMID:26162102; 1 more
- Scmh1 (Scm polycomb group homolog 1): Scmh1<tm1Hko>/Scmh1<tm1Hko> PMID:17215307
- Scml2 (Scm polycomb group protein like 2): Scml2<em1Shnk>/Scml2<em1Shnk> PMID:25703348; Scml2<em2Shnk>/Scml2<em2Shnk> PMID:25703348
- Sgpl1 (sphingosine phosphate lyase 1): Sgpl1<Gt(ROSA)78Sor>/Sgpl1<Gt(ROSA)78Sor> PMID:19056881
- Sirt1 (sirtuin 1): Sirt1<tm1Mcby>/Sirt1<tm1Mcby> PMID:18987333
- Sox30 (SRY (sex determining region Y)-box 30): Sox30<tm1a(KOMP)Wtsi>/Sox30<tm1a(KOMP)Wtsi> PMID:29247201; Sox30<em1Laye>/Sox30<em1Laye> PMID:29866902
- Stx2 (syntaxin 2): Stx2<repro34>/Stx2<repro34> PMID:18277055
- Tas1r1 (taste receptor, type 1, member 1): Tas1r1<tm1Uboe>/Tas1r1<tm1Uboe> PMID:22427794
- Tbpl1 (TATA box binding protein-like 1): Tbpl1<tm1Rgr>/Tbpl1<tm1Rgr> PMID:11352070
- Tcfl5 (transcription factor-like 5 (basic helix-loop-helix)): Tcfl5<tm1.1Frem>/Tcfl5<tm1.1Frem> PMID:35768632
- Tent5d (terminal nucleotidyltransferase 5D): Tent5d<em1Fzh>/Y PMID:35256600
- Vps13b (vacuolar protein sorting 13B): Vps13b<tm1.2Ics>/Vps13b<tm1.2Ics> PMID:31218450
- Zfp628 (zinc finger protein 628): Zfp628<em1Frei>/Zfp628<em1Frei> PMID:31932482

Phenotype: multinucleated giant male germ cells
presence of large cells containing multiple nuclei formed abnormal opening of the cytoplasmic bridges that are part of normal germ cell division
Identifier: MP:0020550
Synonyms: multinucleated giant cells; seminiferous tubule giant cells
Parent terms: is a abnormal male germ cell morphology
